TIMELESS (Homo sapiens): relations recorded in curated interaction databases

TIMELESS interacts with ATR (IntAct) [PMID 15798197]; ATRIP (IntAct/BioGRID) [PMID 15798197, 24990965]; AURKA (BioGRID) [PMID 21573113]; AURKB (BioGRID) [PMID 21573113]; BSCL2 (BioGRID) [PMID 33961781]; C3orf18 (BioGRID) [PMID 33961781]; C9orf78 (BioGRID) [PMID 35241646]; CD70 (IntAct/BioGRID) [PMID 28514442, 33961781]; CDC45 (BioGRID) [PMID 33961781]; CDK1 (BioGRID) [PMID 21573113]; CHEK1 (IntAct/BioGRID/HPRD) [PMID 15798197]; CLSPN (BioGRID/HPRD) [PMID 18451105, 21478680, 21573113]; CMKLR1 (BioGRID) [PMID 33961781]; CRY1 (HPRD) [PMID 10428031]; CRY2 (IntAct/BioGRID/HPRD) [PMID 15798197]; CSGALNACT1 (IntAct/BioGRID) [PMID 26186194, 28514442]; CYB5B (BioGRID) [PMID 33961781]; DDX11 (IntAct) [PMID 32705708]; DGCR2 (BioGRID) [PMID 33961781]; DONSON (BioGRID) [PMID 28191891]; DYRK1A (BioGRID) [PMID 31024071]; EFNB1 (BioGRID) [PMID 33961781]; EPB41L2 (BioGRID) [PMID 35831314]; FAM9B (BioGRID) [PMID 33961781]; FAXC (BioGRID) [PMID 33961781].
TIMELESS interacts with FCGRT (IntAct/BioGRID) [PMID 28514442, 33961781]; FKBP3 (BioGRID) [PMID 22939629]; GINS3 (IntAct/BioGRID) [PMID 26186194, 28514442, 33961781]; GOLGA4 (BioGRID) [PMID 35831314]; GPR17 (BioGRID) [PMID 33961781]; GPR182 (BioGRID) [PMID 33961781]; GYPA (BioGRID) [PMID 33961781]; H2AC4 (BioGRID) [PMID 33961781]; H2AC8 (BioGRID) [PMID 33961781]; H2AX (IntAct/BioGRID) [PMID 28514442, 33961781]; H2BC26 (BioGRID) [PMID 33961781]; H3-3A (BioGRID) [PMID 33961781, 36089195]; H3-3B (BioGRID) [PMID 33961781, 36089195]; H3C1 (BioGRID) [PMID 33961781, 36089195]; H3C10 (BioGRID) [PMID 33961781, 36089195]; H3C11 (BioGRID) [PMID 33961781, 36089195]; H3C12 (BioGRID) [PMID 33961781, 36089195]; H3C2 (BioGRID) [PMID 33961781, 36089195]; H3C3 (BioGRID) [PMID 33961781, 36089195]; H3C4 (BioGRID) [PMID 33961781, 36089195]; H3C6 (BioGRID) [PMID 33961781, 36089195]; H3C7 (BioGRID) [PMID 33961781, 36089195]; H3C8 (BioGRID) [PMID 33961781, 36089195]; HNRNPCL2 (BioGRID) [PMID 33961781]; LMBR1L (BioGRID) [PMID 31073040].
TIMELESS interacts with MCM2 (BioGRID) [PMID 21573113, 33961781]; MCM3 (IntAct/BioGRID) [PMID 21573113, 28514442, 33961781]; MCM5 (BioGRID) [PMID 21573113]; MCM6 (DIP) [PMID 17116885]; MCM7 (IntAct/DIP/BioGRID) [PMID 17116885, 21573113, 26186194, 28514442, 33961781]; NASP (BioGRID) [PMID 26344197]; NEK4 (IntAct/BioGRID) [PMID 25798074]; NTRK1 (BioGRID) [PMID 25921289]; NUCKS1 (BioGRID) [PMID 35831314]; PARP1 (BioGRID) [PMID 34079125]; PCBD1 (IntAct/BioGRID) [PMID 20211142]; PCNA (BioGRID/HPRD) [PMID 18451105]; PER1 (HPRD) [PMID 9856465]; PER2 (HPRD) [PMID 9856465]; PLEKHA4 (BioGRID) [PMID 31091453]; PLK1 (BioGRID) [PMID 21573113]; PRIMPOL (IntAct/BioGRID) [PMID 24126761]; RECQL4 (BioGRID) [PMID 19696745]; RNF4 (BioGRID) [PMID 29180619]; RPA1 (IntAct/BioGRID) [PMID 24126761]; RPA2 (IntAct/BioGRID) [PMID 24126761]; RPA3 (IntAct/BioGRID) [PMID 24126761]; SMARCC1 (BioGRID) [PMID 35831314]; SMC5 (BioGRID) [PMID 21573113]; SMC6 (BioGRID) [PMID 21573113].
TIMELESS interacts with SP1 (BioGRID) [PMID 22266860]; SSRP1 (IntAct/BioGRID) [PMID 28514442, 33961781, 35271311]; TACSTD2 (BioGRID) [PMID 33961781]; TBC1D16 (IntAct/BioGRID) [PMID 26496610]; TF (BioGRID) [PMID 21988832]; TGOLN2 (BioGRID) [PMID 35696571]; TIPARP (BioGRID) [PMID 35439318]; TIPIN (IntAct/DIP/BioGRID/HPRD) [PMID 12875843, 17102137, 17116885, 17296725, 20233725, 21573113 and 4 more]; TRIM28 (BioGRID) [PMID 29955894]; TRIM67 (BioGRID) [PMID 36215168]; TUT1 (BioGRID) [PMID 22863883]; VIRMA (BioGRID) [PMID 29507755]; VSIG1 (IntAct/BioGRID) [PMID 28514442, 33961781]; WDHD1 (BioGRID) [PMID 26082189]; WEE2-AS1 (BioGRID) [PMID 36168628]; XRCC1 (BioGRID) [PMID 22939629]; ZSCAN1 (IntAct/BioGRID) [PMID 20211142]; ZUP1 (BioGRID) [PMID 29576527].
TIMELESS is in a complex with TIPIN (IntAct) [PMID 14681455, 32705708, 36151374].